Set: Peptide GPCRs Mus musculus WP234
Species: Mus musculus
Database: Enrichr library WikiPathways 2016
Set type: genes taking part in a curated pathway
Resource: http://www.wikipathways.org/index.php/Download_Pathways

Genes (66):
Nmbr, Brs3, Ccr9, Ccr10, Avpr1a, Ccr8, Tacr1, Npy5r, Fpr1, Cxcr4, Trhr, Cxcr5, Mc2r, Ntsr1, Gnrhr, Cxcr6, Ccr2, Ghsr, Bdkrb1, Ccr1, Sstr5, Ntsr2, Cx3cr1, Ccr7, Galr1, Sstr3,
Mc4r, Ccr4, Oprd1, Fshr, Oxtr, Cckar, Ednrb, Mc5r, Lhcgr, Tacr2, Avpr2, Tacr3, Ccr3, Agtr1a, Sstr4, Galr3, Mc3r, Oprm1, C5ar1, Ccr5, Npy2r, Cckbr, Cxcr3, Galr2, Oprk1,
Sstr2, Npy1r, Ednra, Tshr, Cxcr2, Ccr6, Avpr1b, Grpr, Mc1r, Bdkrb2, Oprl1, Agtr2, Gcat, C3ar1, Sstr1
